CCL27
Homo sapiens, Harmonizome dataset Guide to Pharmacology Protein Ligands of Receptors

chemokine (C-C motif) ligand 27. This gene is one of several CC cytokine genes clustered on the p-arm of chromosome 9. Cytokines are a family of secreted proteins involved in immunoregulatory and inflammatory processes. The CC cytokines are proteins characterized by two adjacent cysteines. The protein encoded by this gene is chemotactic for skin-associated memory T lymphocytes. This cytokine may also play a role in mediating homing of lymphocytes to cutaneous sites. It specifically binds to chemokine receptor 10 (CCR10). Studies of a similar murine protein indicate that these protein-receptor interactions have a pivotal role in T cell-mediated skin inflammation. [provided by RefSeq, Sep 2014] (NCBI Entrez Gene Database, 10850)

Link: http://www.guidetopharmacology.org/GRAC/LigandDisplayForward?ligandId=10850
Set type: ligand (protein)
Association: receptor-ligand (protein) associations by expert curation
Measurement: association by literature curation

Genes (1):
- CCR10 (C-C motif chemokine receptor 10)
